Decreased LDL cholesterol concentration
Homo sapiens, DisGeNET, all sources

UMLS: C0853085
Class: Finding

Score 0.1 to 0.3 (9):
APOB APOC3 MSMO1 CCT5 ANGPTL3 SAR1B NGLY1 PANK2 APOA5
